# decreased spleen B cell follicle number

Organism: Mus musculus
Source: Mouse Genome Informatics, Mammalian Phenotype annotations of single-gene genotypes

reduction in the number of areas of the white pulp where the affinity maturation of B cells and the generation of memory B cells and plasma cells occur

Genes whose perturbation gives this phenotype (13):
- Abcc4 (ATP-binding cassette, sub-family C member 4): Abcc4<tm1Kruh>/Abcc4<tm1Kruh> PMID:17210706
- Alox15 (arachidonate 15-lipoxygenase): Alox15<tm1Fun>/Alox15<tm1Fun> PMID:17043146
- Foxp3 (forkhead box P3): Foxp3<sf>/Y PMID:2053595
- Gimap5 (GTPase, IMAP family member 5): Gimap5<m1Btlr>/Gimap5<m1Btlr> PMID:20190135
- Ighm (immunoglobulin heavy constant mu): Ighm<tm1Cgn>/Ighm<tm1Cgn> PMID:12516557
- Lta (lymphotoxin A): Lta<tm1Dch>/Lta<tm1Dch> PMID:12446781; Ltb/Tnf/Lta<tm1Dvk>/Ltb/Tnf/Lta<tm1Dvk> PMID:12446781
- Ltb (lymphotoxin B): Ltb<tm1Kpf>/Ltb<tm1Kpf> PMID:12446781; Ltb/Tnf/Lta<tm1Dvk>/Ltb/Tnf/Lta<tm1Dvk> PMID:12446781
- Map3k14 (mitogen-activated protein kinase kinase kinase 14): Map3k14<aly>/Map3k14<aly> PMID:8299692
- Picalm (phosphatidylinositol binding clathrin assembly protein): Picalm<tm1Towa>/Picalm<tm1Towa> PMID:22363754
- Ppt2 (palmitoyl-protein thioesterase 2): Ppt2<tm1Hof>/Ppt2<tm1Hof> PMID:14528005
- Terc (telomerase RNA component): Terc<tm1Rdp>/Terc<tm1Rdp> PMID:10654945
- Tle4 (transducin-like enhancer of split 4): Tle4<tm1.2Dasw>/Tle4<tm1.2Dasw> PMID:25153823
- Tnf (tumor necrosis factor): Tnf<tm1Ljo>/Tnf<tm1Ljo> PMID:15664162; Ltb/Tnf/Lta<tm1Dvk>/Ltb/Tnf/Lta<tm1Dvk> PMID:12446781

Further genes annotated to more specific terms (1):
Sharpin

Identifier: MP:0014263
Synonyms: decreased splenic B cell follicle number; reduced spleen B lymphocyte follicle number
Parent terms: is a abnormal spleen B cell follicle number
Child terms with annotated genes: absent spleen B cell follicles (1)
